# regulation of neuromuscular junction development

Organism: Drosophila melanogaster
Source: Gene Ontology annotations
Aspect: biological process
Evidence codes: IMP mutant phenotype

Any process that modulates the frequency, rate or extent of neuromuscular junction development.

Genes annotated directly (4):
- S6kII (Ribosomal protein S6 kinase II): involved in, IMP PMID:26398944
- dpr11 (defective proboscis extension response 11): involved in, IMP PMID:26687361
- drpr (draper): involved in, IMP PMID:19707574
- DIP-gamma (Dpr-interacting protein gamma): involved in, IMP PMID:26687361

Further genes annotated to more specific terms (125):
Abl, Abp1, Akt, alpha-Spec, Ank2, Arfip, Arp2, Arp3, atl, beta-Spec, brat, btl, cac, CaMKII, CASK, caz, Cdc42, Cdk5, CG42638, Cip4, cpb, Csk, Cul2, Cul5, cup,
Dad, dbo, dlg1, dysc, ena, Eps-15, ewg, Fak, Fas2, Fmr1, Fsn, futsch, Galphao, gbb, gig, hiw, HSPC300, htl, Itgbn, Kat60, kis, LanA, Liprin-gamma, Mad, mav,
Med, metro, mir-219, mir-289, mir-315, mir-8, mir-958, mnb, Mob2, Mob4, mr, mTor, nanos, Nf1, nmo, Nsf2, nwk, Octbeta1R, Octbeta2R, Pak, Patr-1, Pi3K92E, Pi4KIIIalpha, PIP5K59B, plum,
pum, put, Rab8, Rac1, Rae1, raptor, Rheb, RhoGAP68F, RhoGAP92B, rictor, ringer, S6KL, sax, scb, Sdc, Sec8, sgg, simj, Sin1, SkpA, slo, Smn, Snx16, spartin, spas,
spict, spin, Src42A, Src64B, stau, stj, Strip, Syn1, Syn2, Synd, Syp, Syx4, Tao, Tbce, TBPH, tkv, trio, Trpml, Ube3a, unc-104, Vav, veli, WASp, wit, wnd

Identifier: GO:1904396
Synonyms: regulation of neuromuscular junction organization
Parent terms: is a regulation of synapse organization
Regulates: regulates neuromuscular junction development
Child terms with annotated genes: regulation of synaptic assembly at neuromuscular junction (122); negative regulation of neuromuscular junction development (45); positive regulation of neuromuscular junction development (47)
